suppression of viral release by host (GO:0044790)
Homo sapiens, miEAA, GO Annotations indirect mature

microRNAs (282):
hsa-let-7a-5p, hsa-let-7b-5p, hsa-miR-1-3p, hsa-miR-100-3p, hsa-miR-103a-3p, hsa-miR-106b-5p, hsa-miR-107, hsa-miR-1199-5p, hsa-miR-1206, hsa-miR-1225-3p, hsa-miR-1233-3p, hsa-miR-1233-5p, hsa-miR-1236-3p, hsa-miR-1238-5p, hsa-miR-124-5p, hsa-miR-125b-5p, hsa-miR-126-5p, hsa-miR-1273h-5p, hsa-miR-1277-5p, hsa-miR-128-3p, hsa-miR-129-5p, hsa-miR-1296-3p, hsa-miR-130b-5p, hsa-miR-133a-3p, hsa-miR-133b,
hsa-miR-137-3p, hsa-miR-141-5p, hsa-miR-148b-3p, hsa-miR-149-3p, hsa-miR-149-5p, hsa-miR-150-5p, hsa-miR-155-5p, hsa-miR-1587, hsa-miR-15a-5p, hsa-miR-15b-5p, hsa-miR-16-5p, hsa-miR-17-5p, hsa-miR-182-5p, hsa-miR-183-5p, hsa-miR-188-3p, hsa-miR-18a-5p, hsa-miR-18b-5p, hsa-miR-190a-3p, hsa-miR-190a-5p, hsa-miR-190b-5p, hsa-miR-193b-3p, hsa-miR-195-5p, hsa-miR-1972, hsa-miR-203a-5p, hsa-miR-20a-5p,
hsa-miR-20b-5p, hsa-miR-2110, hsa-miR-2116-3p, hsa-miR-218-5p, hsa-miR-221-3p, hsa-miR-223-5p, hsa-miR-2276-5p, hsa-miR-24-3p, hsa-miR-26b-5p, hsa-miR-297, hsa-miR-3065-3p, hsa-miR-30a-5p, hsa-miR-30b-3p, hsa-miR-3140-3p, hsa-miR-3161, hsa-miR-3177-5p, hsa-miR-3180-5p, hsa-miR-3182, hsa-miR-3190-5p, hsa-miR-3192-5p, hsa-miR-324-5p, hsa-miR-335-5p, hsa-miR-342-5p, hsa-miR-345-3p, hsa-miR-34c-3p,
hsa-miR-3529-5p, hsa-miR-3613-3p, hsa-miR-3617-3p, hsa-miR-3620-3p, hsa-miR-3620-5p, hsa-miR-3646, hsa-miR-3659, hsa-miR-3662, hsa-miR-3689a-3p, hsa-miR-3689a-5p, hsa-miR-3689b-3p, hsa-miR-3689b-5p, hsa-miR-3689c, hsa-miR-3689e, hsa-miR-3689f, hsa-miR-369-3p, hsa-miR-371b-5p, hsa-miR-373-5p, hsa-miR-374a-5p, hsa-miR-374b-5p, hsa-miR-377-3p, hsa-miR-378a-3p, hsa-miR-378g, hsa-miR-379-5p, hsa-miR-383-3p,
hsa-miR-384, hsa-miR-3912-5p, hsa-miR-3919, hsa-miR-3924, hsa-miR-3925-5p, hsa-miR-412-3p, hsa-miR-423-3p, hsa-miR-423-5p, hsa-miR-424-5p, hsa-miR-4255, hsa-miR-4270, hsa-miR-4271, hsa-miR-4303, hsa-miR-4310, hsa-miR-432-5p, hsa-miR-4421, hsa-miR-4436a, hsa-miR-4438, hsa-miR-4441, hsa-miR-4450, hsa-miR-4451, hsa-miR-4477a, hsa-miR-4481, hsa-miR-4492, hsa-miR-4498,
hsa-miR-4505, hsa-miR-4521, hsa-miR-4524a-5p, hsa-miR-4524b-5p, hsa-miR-4650-3p, hsa-miR-4650-5p, hsa-miR-4651, hsa-miR-4656, hsa-miR-4658, hsa-miR-4659a-3p, hsa-miR-4659b-3p, hsa-miR-466, hsa-miR-4664-5p, hsa-miR-4668-5p, hsa-miR-4670-3p, hsa-miR-4675, hsa-miR-4700-3p, hsa-miR-4712-3p, hsa-miR-4713-5p, hsa-miR-4717-5p, hsa-miR-4725-3p, hsa-miR-4728-5p, hsa-miR-4733-3p, hsa-miR-4735-3p, hsa-miR-4741,
hsa-miR-4745-5p, hsa-miR-4753-3p, hsa-miR-4755-3p, hsa-miR-4758-5p, hsa-miR-4768-5p, hsa-miR-4773, hsa-miR-4778-3p, hsa-miR-4795-3p, hsa-miR-484, hsa-miR-491-5p, hsa-miR-493-5p, hsa-miR-497-5p, hsa-miR-5000-3p, hsa-miR-5001-5p, hsa-miR-5008-5p, hsa-miR-500b-3p, hsa-miR-5011-5p, hsa-miR-503-5p, hsa-miR-505-3p, hsa-miR-505-5p, hsa-miR-511-3p, hsa-miR-5196-3p, hsa-miR-519d-3p, hsa-miR-520a-5p, hsa-miR-525-5p,
hsa-miR-532-3p, hsa-miR-539-5p, hsa-miR-542-3p, hsa-miR-548a-3p, hsa-miR-548ac, hsa-miR-548ae-3p, hsa-miR-548ah-3p, hsa-miR-548aj-3p, hsa-miR-548am-3p, hsa-miR-548aq-3p, hsa-miR-548ar-3p, hsa-miR-548as-3p, hsa-miR-548az-3p, hsa-miR-548bb-3p, hsa-miR-548d-3p, hsa-miR-548e-3p, hsa-miR-548f-3p, hsa-miR-548h-3p, hsa-miR-548j-3p, hsa-miR-548u, hsa-miR-548x-3p, hsa-miR-548z, hsa-miR-556-3p, hsa-miR-5571-3p, hsa-miR-5580-3p,
hsa-miR-5582-3p, hsa-miR-5587-5p, hsa-miR-567, hsa-miR-568, hsa-miR-5692b, hsa-miR-5692c, hsa-miR-5699-3p, hsa-miR-5702, hsa-miR-574-5p, hsa-miR-5787, hsa-miR-599, hsa-miR-6072, hsa-miR-608, hsa-miR-6124, hsa-miR-616-5p, hsa-miR-627-3p, hsa-miR-628-3p, hsa-miR-633, hsa-miR-642a-5p, hsa-miR-646, hsa-miR-656-3p, hsa-miR-6732-3p, hsa-miR-6737-5p, hsa-miR-6740-3p, hsa-miR-6747-5p,
hsa-miR-6748-3p, hsa-miR-6751-3p, hsa-miR-6753-5p, hsa-miR-6754-3p, hsa-miR-6754-5p, hsa-miR-6760-3p, hsa-miR-6768-5p, hsa-miR-6777-5p, hsa-miR-6778-5p, hsa-miR-6779-5p, hsa-miR-6780a-5p, hsa-miR-6780b-5p, hsa-miR-6785-5p, hsa-miR-6790-5p, hsa-miR-6791-3p, hsa-miR-6799-5p, hsa-miR-6809-3p, hsa-miR-6812-5p, hsa-miR-6819-5p, hsa-miR-6829-3p, hsa-miR-6829-5p, hsa-miR-6832-5p, hsa-miR-6833-3p, hsa-miR-6837-3p, hsa-miR-6838-5p,
hsa-miR-6857-5p, hsa-miR-6867-5p, hsa-miR-6870-3p, hsa-miR-6881-3p, hsa-miR-6883-5p, hsa-miR-6885-3p, hsa-miR-6890-5p, hsa-miR-6891-3p, hsa-miR-6892-3p, hsa-miR-7-5p, hsa-miR-7106-5p, hsa-miR-7113-5p, hsa-miR-7151-3p, hsa-miR-7152-5p, hsa-miR-7157-5p, hsa-miR-7161-5p, hsa-miR-744-5p, hsa-miR-759, hsa-miR-762, hsa-miR-7850-5p, hsa-miR-7975, hsa-miR-8064, hsa-miR-8070, hsa-miR-8087, hsa-miR-876-3p,
hsa-miR-877-3p, hsa-miR-888-5p, hsa-miR-889-3p, hsa-miR-9-5p, hsa-miR-92a-3p, hsa-miR-93-3p, hsa-miR-93-5p
